Organism: Homo sapiens
Source: Harmonizome

## regulation of dna-dependent dna replication initiation
Any process that modulates the frequency, rate or extent of initiation of DNA-dependent DNA replication; the process in which DNA becomes competent to replicate. In eukaryotes, replication competence is established in early G1 and lost during the ensuing S phase. (Gene Ontology, GO_0030174)
Genes: CDK2, CDT1, NBN, TICRR, WRNIP1

## negative regulation of transcription from rna polymerase ii promoter during mitosis
Any process that stops, prevents, or reduces the frequency, rate or extent of transcription from an RNA polymerase II promoter during mitosis. (Gene Ontology, GO_0007070)
Genes: RB1, SMARCA4

## brain-derived neurotrophic factor receptor signaling pathway
The series of molecular signals generated as a consequence of a brain-derived neurotrophic factor receptor binding to one of its physiological ligands. (Gene Ontology, GO_0031547)
Genes: NTRK2, RAPGEF2, SLC9A6

## vascular endothelial growth factor receptor-1 signaling pathway
Any series of molecular signals initiated by the binding of an extracellular ligand to a vascular endothelial growth factor receptor-1 (VEGFR-1) located on the surface of the receiving cell, and ending with regulation of a downstream cellular process, e.g. transcription. (Gene Ontology, GO_0036323)
Genes: FLT1

## positive regulation of transcription from rna polymerase ii promoter in response to calcium ion
Any process that increases the frequency, rate or extent of transcription from an RNA polymerase II promoter in response to a calcium ion stimulus. (Gene Ontology, GO_0061400)
Genes: CARF

## positive regulation of transcription from rna polymerase ii promoter by glucose
Any process involving glucose that activates or increases the rate of transcription from an RNA polymerase II promoter. (Gene Ontology, GO_0000432)
Genes: FOXA2, USF1, USF2

## regulation of transcription from rna polymerase ii promoter involved in spinal cord association neuron specification
Any process that modulates the frequency, rate or extent of transcription from an RNA polymerase II promoter that contributes to the commitment of neuronal precursors to association neurons in the dorsal spinal cord. (Gene Ontology, GO_0021920)
Genes: LBX1

## regulation of transcription from rna polymerase ii promoter, mitotic
A cell cycle process that modulates the frequency, rate or extent of transcription from an RNA polymerase II promoter during mitosis. (Gene Ontology, GO_0046021)
Genes: RB1, SMARCA4, TCF7L1, ZNF268

## maintenance of transcriptional fidelity during dna-templated transcription elongation from rna polymerase ii promoter
Suppression of the occurrence of transcriptional errors, such as substitutions and/or insertions of nucleotides that do not correctly match the template base, during the process of transcription elongation from an RNA polymerase II promoter. (Gene Ontology, GO_0001193)
Genes: POLR2I

## positive regulation of transcription from rna polymerase ii promoter by galactose
Any process involving galactose that activates or increases the rate of transcription from an RNA polymerase II promoter. (Gene Ontology, GO_0000435)
Genes: NCOA1

## positive regulation of metanephric mesenchymal cell migration by platelet-derived growth factor receptor-beta signaling pathway
Any process that increases the frequency, rate or extent of metanephric mesenchymal cell migration as a result of the series of molecular signals generated as a consequence of a platelet-derived growth factor receptor-beta binding to one of its physiological ligands. (Gene Ontology, GO_0035793)
Genes: PDGFA, PDGFB, PDGFRB

## nitrogen catabolite activation of transcription from rna polymerase ii promoter
A transcription regulation process in which the presence of one nitrogen source leads to an increase in the frequency, rate, or extent of transcription, from an RNA polymerase II promoter, of specific genes involved in the metabolism of other nitrogen sources. (Gene Ontology, GO_0001080)
Genes: NR1H4

## negative regulation of gene silencing by rna
Any process that decreases the rate, frequency, or extent of gene silencing by RNA. Gene silencing by RNA is the process in which RNA molecules inactivate expression of target genes. (Gene Ontology, GO_0060967)
Genes: ADAR, BCDIN3D, DND1, POU5F1, TERT, TGFB1

## fibroblast growth factor receptor signaling pathway involved in orbitofrontal cortex development
The series of molecular signals generated as a consequence of a fibroblast growth factor-type receptor binding to one of its physiological ligands, which contributes to the progression of the orbitofrontal cortex over time from its initial formation until its mature state. (Gene Ontology, GO_0035607)
Genes: FGFR1, FGFR2

## negative regulation of phospholipase c-activating g-protein coupled receptor signaling pathway
Any process that stops, prevents or reduces the frequency, rate or extent of phospholipase C-activating G-protein coupled receptor signaling pathway. (Gene Ontology, GO_1900737)
Genes: BICD1

## regulation of telomeric rna transcription from rna pol ii promoter
Any process that modulates the frequency, rate or extent of telomeric RNA transcription from RNA pol II promoter. (Gene Ontology, GO_1901580)
Genes: ATRX

## epidermal growth factor receptor signaling pathway via i-kappab kinase/nf-kappab cascade
The series of molecular signals generated as a consequence of an epidermal growth factor receptor binding to one of its physiological ligands, where the signal is passed on within the cell via I-kappaB-kinase (IKK)-dependent activation of the transcription factor NF-kappaB. (Gene Ontology, GO_0038168)
Genes: RASSF2

## platelet-derived growth factor receptor-beta signaling pathway
A series of molecular signals initiated by the binding of a ligand to a beta-type platelet-derived growth factor receptor (PDGFbeta) on the surface of a signal-receiving cell, and ending with regulation of a downstream cellular process, e.g. transcription. (Gene Ontology, GO_0035791)
Genes: PDGFA, PDGFB, PDGFRB, PDGFRL, PTPN1

## regulation of phosphorylation of rna polymerase ii c-terminal domain
Any process that modulates the frequency, rate or extent of phosphorylation of RNA polymerase II C-terminal domain. (Gene Ontology, GO_1901407)
Genes: BRD4, CCNK, PPIL4

## regulation of phospholipase c-activating g-protein coupled receptor signaling pathway
Any process that modulates the frequency, rate or extent of phospholipase C-activating G-protein coupled receptor signaling pathway. (Gene Ontology, GO_1900736)
Genes: BICD1, F2

## positive regulation of transcription from rna polymerase ii promoter involved in smooth muscle cell differentiation
Any positive regulation of transcription from RNA polymerase II promoter that is involved in smooth muscle cell differentiation. (Gene Ontology, GO_2000721)
Genes: ITGA8, MYOCD, NPNT

## glial cell-derived neurotrophic factor receptor signaling pathway
The series of molecular signals generated as a consequence of a glial cell-derived neurotrophic factor receptor binding to one of its physiological ligands. (Gene Ontology, GO_0035860)
Genes: GFRA1, GFRA2, GFRA4, SULF1, SULF2

## negative regulation of transcription by transcription factor localization
Any process that stops, prevents, or reduces the frequency, rate or extent of DNA-dependent transcription using a mechanism that involves the localization of a transcription factor. (Gene Ontology, GO_0010621)
Genes: HEY2, HHEX, ID1

## single stranded viral rna replication via double stranded dna intermediate
A viral genome replication where the template is single-stranded RNA (ssRNA), and which proceeds via a double stranded DNA (dsDNA) intermediate molecule. Viral genomic RNA is first reverse transcribed into dsDNA, which integrates into the host chromosomal DNA, where it is transcribed by host RNA polymerase II. (Gene Ontology, GO_0039692)
Genes: SMARCB1, SUPT5H

## positive regulation of phospholipase c-activating g-protein coupled receptor signaling pathway
Any process that activates or increases the frequency, rate or extent of phospholipase C-activating G-protein coupled receptor signaling pathway. (Gene Ontology, GO_1900738)
Genes: F2

## regulation of dna-templated transcription, termination
Any process that modulates the frequency, rate, extent, or location of DNA-templated transcription termination, the process in which transcription is completed; the formation of phosphodiester bonds ceases, the RNA-DNA hybrid dissociates, and RNA polymerase releases the DNA. (Gene Ontology, GO_0031554)
Genes: PER2, SETX

## regulation of transcription from rna polymerase ii promoter in response to arsenic-containing substance
Modulation of the frequency, rate or extent of transcription from an RNA polymerase II promoter as a result of an arsenic stimulus from compounds containing arsenic, including arsenates, arsenites, and arsenides. (Gene Ontology, GO_0061394)
Genes: ATF3, ATF4

## regulation of transcription from rna polymerase ii promoter involved in mesonephros development
Any process that modulates the frequency, rate or extent of transcription from an RNA polymerase II promoter that contributes to the mesonephros progressing from its initial formation to the mature state. (Gene Ontology, GO_0061216)
Genes: BMP4

## negative regulation of transcription initiation from rna polymerase ii promoter
Any process that decreases the rate, frequency or extent of a process involved in starting transcription from an RNA polymerase II promoter. (Gene Ontology, GO_0060633)
Genes: CTNNBIP1, HEY2, HMGB1, THRA

## dna replication, synthesis of rna primer
The synthesis of a short RNA polymer, usually 4-15 nucleotides long, using one strand of unwound DNA as a template; the RNA then serves as a primer from which DNA polymerases extend synthesis. (Gene Ontology, GO_0006269)
Genes: HELB, POLA1, PRIM1, PRIM2, PRIMPOL


Collection: GO Biological Process Annotations 2015
